Set: MP_ABNORMAL_CORTICAL_PLATE_MORPHOLOGY
Species: Mus musculus
Database: MSigDB 2026.2.Mm, Mammalian Phenotype Ontology
Description: any structural anomaly of the outer neural tube region in which post-mitotic neuroblasts migrate along radial glia to form the adult cortical layers
Exact source: MP:0008439

Members (35):
Arhgap11a, Arhgap35, Arx, Bloc1s2, Cdk5, Cdk5r1, Chmp1a, Elp2, Eml1, Fbxo45, Fkrp, Il6st, Itga6, Kat6b, Kif20b, Lamc1, Lep, Lhx2, Lmnb2, Manf, Mapk8ip3, Mcph1, Nfix, Pax6, Pcnt,
Psen1, Ranbp1, Thoc2, Tmem94, Top2b, Trp53bp2, Tuba1a, Tubb2b, Usp22, Xrcc2
